Organism: Homo sapiens
Source: Enrichr library Rummagene transcription factors
Set type: gene sets mined from supplementary tables of open-access papers
Resource: https://rummagene.com/

Genes (32):
RPS2 PARN FBXL17 TINAGL1 TGM2 BPNT1 PANK2 AGFG1 ADD3 SYNPO PCDHB7 MRPS11 PAFAH1B1 DROSHA SEMA4A KIAA1549L NUCKS1 NEK11 KIAA0319L ALAS2 HBQ1 KHK IMPDH1 TEX101 CASKIN1
MEIS1 DCST2 ADAMTS13 VTI1B COX7A2L SETX VDAC3

Set: PMC3702285-cddis2013211x6.pdf-407-ZNF226 ZNF226
Study: PMC3702285
